Transcription factor: ARNTL2 (basic helix-loop-helix ARNT like 2)
Species: Homo sapiens
Database: ChEA3 tissue library, upper GI
Content: genes co-expressed with the factor in samples of this tissue

Co-expressed genes (300):
SERPINB5, TGFA, IFFO2, EPHA2, SLC7A1, BNC1, GALNT14, ESRP1, VDR, RHOD, NECTIN1, AC005336.4, DIAPH1, TNS4, GJB3, SACK1H, S100A2, SFN, PKP1, TBC1D2, KLK8, CD44, ATP2A2, SAMD9, RPS6KA4,
LAD1, DHCR24, JUP, EIF4G1, KLK10, CNOT1, FERMT1, ME1, ANXA8, MYBBP1A, ANXA2P2, PTPN13, NIBAN2, PKP3, IRAK1, S100A14, EHF, CCDC71, CDCP1, CRYBG1, P4HB, MYO1E, ANXA2, ESPL1, CAPN1,
MAPK6, AEN, FHIP1A, RP11-73M18.2, SPTLC1, CDH3, DLST, PLS3, PRPS1P2, IQGAP1, TUBA4A, JAG1, SRXN1, SACK1G, SACK1B, TTLL12, SDC1, FGFBP1, FAT2, RP11-651P23.4, CD109, KLK6, ARTN, GJA3, MINK1,
EIF4G2, ENTPD7, ADGRF4, COL17A1, MYOF, IPPK, SERPINB13, DSC3, P2RY2, IL20RB, UBQLN1, PYGL, MROH6, DNAJC5, HELZ2, ARHGAP23, XPOT, AIF1L, KCNJ5-AS1, GARS1, SNX18P7, NACC1, TPM3, ACTR3, MPZL2,
SEMA4B, RAB35, NKX2-8, EHD4, PADI3, EYA2, MICALL1, PABPC1, IRF6, IRX4, SCD, OAS3, FBXL19, DUOXA1, GPC1, RP3-468K18.6, FASN, MYH9, KRT8P48, DSG3, CELSR2, YWHAG, PACSIN3, RANGAP1, ARK2N,
ITGA6, LTBR, RP11-61N20.3, DUSP7, DDX21, CS, SPHK1, S100A16, GJB5, MXD1, CLCA2, SQOR, NUP188, ITGB4, CHMP4B, PLD2, GNA15, GLTP, UHMK1, CERS3, SPTBN2, WNT7B, TJP1, PTBP3, PKM,
KRT5, DIO2, ETF1, KRT14, NDST1, UCN2, TIAM1, TFRC, AHCY, S100A3, DSC2, ANXA2P1, SPINT1, NSUN2, EIF3B, MCL1, ACACA, EPHA1, ACTBP1, EFHD2, KRT80, TFAP2A, EIF5A, GRHL2, PRDX3P1,
HTATIP2, SLC1A5, UNC13D, PPAN-P2RY11, ARHGEF5, ARHGEF4, PGD, PLEKHA7, GJB2, ALOX12B, RARG, SERBP1P5, YWHAZP2, SH2D5, PLEC, HSPE1-MOB4, NDOR1, ABCA12, POLR2A, ULBP3, TAP2, ANXA11, MAP3K9, TKT, HMGA1,
PFKP, KRT8P18, TPM4, POM121, ZBED2, APH1A, CCNYL1, SCEL, CAST, TPD52L2, RP11-598P20.3, DUOX1, PRAG1, ACTR2, FURIN, ATP1A1, IL1RN, ACTBP2, PGAM1, CTD-2135J3.4, ANXA8L1, PAK6, AQP3, CGB8, BICD2,
GJB6, MTSS2, TGM1, RP11-536L3.4, ESRP2, ACTN4, ZFY, PPP1R13L, TMEM250, POTEF, ANKRD52, SPRR2E, YWHAZ, STEAP3, MFSD2A, LAMA3, ABTB2, TRIM29, CGB5, NUP210, ACTG1P1, GSR, VAX2, PRNP, MYEOV,
MDFI, SENP3, ANXA2P3, CELSR1, BNIP3P11, GPR75, KLK5, PKDREJ, TUBB2BP1, AL021546.6, EIF4H, LIPK, A2ML1, ADCY7, PITRM1, IVL, EEF1A1P16, NLRX1, EEF1A1P10, FLII, TET3, RNF224, NHSL3, RP4-730K3.3, KRT17P3,
HMGCS1, G6PD, CAPN2, ADORA2B, INCENP, CCT5, KLRG2, APOBEC3B, KRT8P13, AREG, HK2P1, FLNB, DSG1, SNRPFP1, PLAU, TDRD7, DUSP5, SLC25A43, HMGA1P1, MMP14, NUDT4B, NUDT4P2, SPRR2A, IL1A, LDHAP7
